Relations of Homo sapiens GTPBP1 in MSigDB transcription factor motif sets, through Pathway Commons

GTPBP1 has its expression controlled by AR; ESRRA; HNF4A; LHX3; MYC; MYCN; NR1H4; PAX2; PAX4; POU1F1; POU3F2; POU6F1; VSX1; YY1.